Organism: Xenopus tropicalis
Source: Gene Ontology annotations
Aspect: biological process
Evidence codes: IBA biological aspect of ancestor

Genes annotated directly (1):
- nexmif (neurite extension and migration facto): involved in, IBA

GO term: negative regulation of cell-cell adhesion mediated by cadherin
Any process that stops, prevents, or reduces the frequency, rate or extent of cell-cell adhesion mediated by cadherin.
Identifier: GO:2000048
Parent terms: is a negative regulation of cell-cell adhesion; is a regulation of cell-cell adhesion mediated by cadherin
Regulates: negatively regulates cell-cell adhesion mediated by cadherin
